Organism: Homo sapiens
Source: ChEA3 tissue library, lymphatic
Content: genes co-expressed with the factor in samples of this tissue

Co-expressed genes (300):
HSPB2-C11orf52, HSPB2, SELENOM, TCEAL1, FXYD1, LNP1, DSTN, CCN5, NXPH3, SGCA, TMOD1, COPZ2, OSR2, MFAP4, C1QTNF2, HOXC10, PHYHIP, P2RX6P, PLA2G5, MXRA8, PPP1R14A, RRAD, TAGLN, ACTA2, CPE,
SH3BGR, CTSK, SOD3, GLT8D2, TPM2, HOXC9, LHFPL6, FAM180B, CASQ2, SBSPON, MYL9, NRN1, ANGPTL5, SMIM10, HAPLN2, TCEAL4, PDLIM3, RASL12, DBNDD2, DES, PLAC9, CNN1, IGFBP6, MGST3, TCEAL7,
GSTM5, SELENOW, PLN, CKB, HOXC6, RERG, XG, DMRT3, ZIC4, SCRG1, TCEAL3, CFD, C1orf54, HRCT1, ANGPTL1, RPL9P31, SFRP1, RP11-399E6.2, APCDD1, CSRP1, NDN, SMOC2, TMEM35A, PRELP, CRYAB,
FMOD, TPPP3, ACKR3, ECM2, CRTAP, DAB1, MAOB, MRPL33, PDGFRL, NDUFS4, RP11-481H12.1, OGN, SLC25A4, LDAF1, HIGD1AP11, PLCB4, ANKRD29, NENF, COXFA4, FABP3, HSPB3, CCDC3, HEY2, MUSTN1, RIPPLY2,
EN1, SCARA5, CLEC3B, PEBP4, COX7A1, ARL2, ATP1A2, DCAF12L2, LGALS3, RAB9B, ZIC1, OLFML1, GSTM3, RAMP2, EDIL3, PODN, ENTREP1, SCARA3, ESD, PLA1A, ADH5, BCL2L2, OLFML3, PI16, GDF10,
BCHE, MYOC, C1QTNF7, CAP2, PLA2G4A, PLAAT1, HSPB7, MFAP5, RAMP3, RXRG, GATA2, PDE1A, IL33, PCDHB7, GDF3, HERC2P9, FUNDC2, HMGCLL1, TBX5, KCNS3, S100A13, CETN2, KCNMB1, ACKR4, ATP5ME,
KARS1P2, PLCXD3, TENT5B, HOXC12, KLF4, PDZRN4, SLC1A7, GSTA3, CFL2, NEXN, GPC3, OMD, IL17B, PNCK, TUBAL3, SMARCD3, ART5, GAS1, SNCAIP, BMERB1, TPD52L1, EFEMP2, PCDHB4, MLF1, LMOD1,
CPXM2, CKMT2, MEOX2, AGTR1, GINM1, SNCG, CYP4X1, RP11-136C24.3, CXCL2, ATRAID, RP11-309L24.6, SGCE, HMGB3P10, MSRB3, MGP, IRX2-DT, HSPB8, MANBAL, NBL1, RAPGEF4, TNXB, ATP5PO, SORBS1, DNAJC18, AC018738.2,
FAM229B, AQP1, RSPO3, ABCA10, PDGFC, SELP, CZIB, LAPTM4A, TMEM47, DOK5, GAS6, VEGFD, RPE65, CTC-232H10.1, CPQ, SOX15, RP11-345J13.1, CYBRD1, MMP27, TPM1, PTGIS, INMT, PDZRN3, CAB39L, TMEM14C,
DTNA, MYLK, SHOX2, OXGR1, NMNAT2, THBS4, IRAG1, NPTN, FHL2, CHRDL1, TMEM252, GADD45B, NIPSNAP2, CXCL14, PCP4L1, SPEG, PTCHD3, RP11-10G12.1, CTSF, OSR1, ITGB1BP1, TYRP1, ADAM33, HNMT, AC003682.17,
MSTN, ADGRL3, ALDH1A2, NTN1, NTSR2, DNAJB5, RNF180, PALM, RP11-834C11.12, RP1-278E11.3, DPYSL3, PGRMC1, PPL, LEFTY2, ACTG2, ADIRF, NDUFS5, ECRG4, SBDS, ANO1, ITGB4, PRKAA2, MORN5, FAXDC2, DPT,
ALDH3A2, CYP4Z1, PRAC2, GUCY1A1, CSGALNACT1, BDH2, PID1, RPL31P57, RCAN2, BAG2, AEBP1, NDNF, KLF11, HCFC1R1, PLPP3, FZD7, OSBPL1A, RBPMS, FILIP1L, PGM5, LYRM1, KANK2, MXRA7, LMX1A, LGALSL

Transcription factor: GSC (goosecoid homeobox)
